microRNA set: GO0008278 cohesin complex
Species: Mus musculus
Database: miEAA, miRWalk GO mature

microRNAs (1):
- mmu-miR-297a-5p
